eyelid development in camera-type eye
Rattus norvegicus, Gene Ontology annotations

The progression of the eyelid in a camera-type eye from its formation to the mature state. The eyelid is a membranous cover that helps protect and lubricate the eye.

Identifier: GO:0061029
Parent terms: is a animal gross anatomical part developmental process; part of camera-type eye development
Aspect: biological process
Evidence codes: IEA electronic annotation; ISO sequence orthology; ISS sequence or structural similarity

Genes annotated directly (5):
- Tfap2a (transcription factor AP-2 alpha): involved in, ISS; ISO
- Inhba (inhibin subunit beta A): involved in, ISS; IEA; ISO
- Sox11 (SRY-box transcription factor 11): involved in, ISS; IEA; ISO
- Hdac1 (histone deacetylase 1): involved in, IEA; ISO
- Osr2 (odd-skipped related transcription factor 2): involved in, ISS; ISO

Genes annotated directly: involved in, ISO (4):
Hdac2, Stra6, Twist1, Prickle1

Genes annotated directly: acts upstream of or within, ISO (7):
Egfr, Grhl3, Jun, Kmt2c, Map3k1, Sos1, Srf
